GO0042742 defense response to bacterium
Mus musculus, miEAA, miRWalk GO mature

microRNAs (16):
mmu-let-7e mmu-let-7e-5p mmu-miR-122-5p mmu-miR-124-3p mmu-miR-125b-5p mmu-miR-127-3p mmu-miR-146a-5p mmu-miR-17-5p mmu-miR-22-3p mmu-miR-26a-5p mmu-miR-298-5p mmu-miR-34b-5p mmu-miR-351-5p mmu-miR-425-5p mmu-miR-466l-3p mmu-mir-483
